Organism: Homo sapiens
Source: KEA3, mentha library
Content: binding partners from mentha

Interacting proteins (19):
AHCYL2 APP BTRC CDC37 DCAF5 ELAVL1 FBXW11 FLNC GRIPAP1 HSP90AA1 HSP90AB1 LATS1 LZTR1 MARK2 MARK3 PPP1R12A PRKAA1 UBXN7 USP7

Kinase: NUAK2 (NUAK family kinase 2)
